oxygen transport
Danio rerio, ZFIN single-gene phenotypes, by affected structure or process

The directed movement of oxygen (O2) into, out of or within a cell, or between cells, by means of some agent such as a transporter or pore.

Identifier: GO:0015671
Parent terms: is a gas transport
Aspect: biological process

Genes whose perturbation gives this phenotype (1):
- aqp1a.1 (aquaporin 1 (Colton blood group) a, tandem duplicate 1): (decreased process quality) WT + MO1-aqp1a.1 ZDB-PUB-151218-1
